# Mild phosphoribosylpyrophosphate synthetase superactivity

Organism: Homo sapiens
Source: Orphanet rare diseases and associated genes

A mild form of phosphoribosylpyrophosphate (PRPP) synthetase superactivity, an X-linked disorder of purine metabolism, characterized by adolescent or early adult-onset hyperuricemia and hyperuricosuria, leading to urolithiasis and gout.

Associated genes (1):
- PRPS1 (phosphoribosyl pyrophosphate synthetase 1): disease-causing germline mutation(s) (loss of function)

Identifier: ORPHA:411536
Parent terms: is a Phosphoribosylpyrophosphate synthetase superactivity
